Relations of Homo sapiens NCOA1 in curated interaction databases, through Pathway Commons

NCOA1 interacts with ABCC9 (HPRD) [PMID 12189208]; ACTN1 (BIND) [PMID 15604093]; ACTN2 (BIND) [PMID 15604093]; AHR (BIND/BioGRID/HPRD) [PMID 12024042, 15641800]; AKT1S1 (BIND) [PMID 16137620]; ANKRD11 (BIND/BioGRID) [PMID 15184363]; ANKRD27 (BioGRID) [PMID 35271311]; AR (BIND/IntAct/BioGRID/HPRD) [PMID 10454563, 10567563, 10601285, 10731636, 11096094, 12163482 and 7 more]; ARHGEF5 (BIND) [PMID 15604093]; ARID1A (BioGRID) [PMID 17363140]; ARNT (BioGRID/HPRD) [PMID 10594042, 12024042]; ASCC1 (BioGRID) [PMID 25219498]; BAX (BIND) [PMID 16137620]; BBC3 (BIND) [PMID 16137620]; BCL3 (BioGRID/HPRD) [PMID 10497212]; BLVRB (BIND) [PMID 16137620]; BRCA1 (BioGRID) [PMID 16860316]; BRME1 (IntAct/BioGRID) [PMID 28514442, 33961781]; CALCA (BioGRID) [PMID 33961781]; CARM1 (BioGRID/HPRD) [PMID 10381882, 16923966, 18511550]; CBX5 (BioGRID) [PMID 36129980]; CCND1 (BioGRID) [PMID 9832502]; CD209 (BIND) [PMID 16137620]; CDC42EP5 (BIND) [PMID 16137620]; CIITA (BioGRID/HPRD) [PMID 12933903].
NCOA1 interacts with CNOT3 (BIND) [PMID 16137620]; COPS5 (BIND/BioGRID/HPRD) [PMID 10722692, 15604093]; CR2 (BioGRID) [PMID 11463834]; CREBBP (IntAct/BioGRID/HPRD) [PMID 9192892, 11003650, 11113179, 11971985, 12163591, 12189208 and 4 more]; CXADR (BioGRID) [PMID 15572376]; CYP17A1 (IntAct) [PMID 22927646]; CYTH2 (BIND) [PMID 16137620]; DDX17 (HPRD) [PMID 11250900]; DDX5 (HPRD) [PMID 11250900]; DPP9 (BIND) [PMID 16137620]; EP300 (BIND/BioGRID/HPRD) [PMID 10973497, 11113179, 12189208, 12208951, 14722092, 15688032 and 1 more]; ERCC1 (BIND) [PMID 16137620]; ERCC2 (BIND) [PMID 16137620]; ESR1 (BIND/IntAct/BioGRID/HPRD) [PMID 9121466, 9192892, 9192902, 9259327, 9427757, 9773983 and 30 more]; ESR2 (BIND/IntAct/BioGRID/HPRD) [PMID 10731636, 10809226, 11014206, 11376110, 11500849, 12554772 and 4 more]; ESRRA (BIND/IntAct/BioGRID) [PMID 15337744, 15604093, 23975195]; ESRRG (BIND/BioGRID) [PMID 11864604, 15604093]; ETS1 (BioGRID) [PMID 15788656]; ETS2 (BioGRID) [PMID 15788656]; EZH2 (BioGRID) [PMID 17502350]; FAM131B (IntAct/BioGRID) [PMID 28514442, 33961781]; FOS (BioGRID/HPRD) [PMID 9642216, 10847592, 18511550]; FOSB (BIND) [PMID 16137620]; FOXA2 (BioGRID/HPRD) [PMID 11069927]; FOXO1 (BioGRID) [PMID 10973497].
NCOA1 interacts with FUT3 (BIND) [PMID 16137620]; GALE (BioGRID) [PMID 10731636]; GDF15 (BIND) [PMID 16137620]; GET1 (HPRD) [PMID 12189208]; GIPC1 (BIND) [PMID 16137620]; GLRA1 (IntAct) [PMID 12917342]; GPI (BIND) [PMID 16137620]; GPSM3 (BioGRID) [PMID 33961781]; GRIP1 (IntAct) [PMID 17476305]; GTF2B (BioGRID) [PMID 8754792]; HIF1A (BioGRID/HPRD) [PMID 10594042]; HNF1A (BioGRID) [PMID 10777539]; HNF4A (BIND/BioGRID) [PMID 9812974, 14982928]; HNF4G (BIND/BioGRID) [PMID 15604093, 23975195]; HOXB2 (IntAct) [PMID 35016035]; HSPA2 (BioGRID) [PMID 16051665]; HSPA5 (BioGRID) [PMID 16051665]; ICAM1 (BIND) [PMID 16137620]; IER2 (BIND) [PMID 16137620]; IL11 (BIND) [PMID 16137620]; IL32 (BIND) [PMID 15604093]; INSR (BIND) [PMID 16137620]; ITCH (BioGRID) [PMID 16051665]; JUN (BioGRID/HPRD) [PMID 9642216, 10567404, 10847592]; JUNB (BIND) [PMID 16137620].
NCOA1 interacts with JUND (BIND) [PMID 16137620]; KANK2 (IntAct/BioGRID) [PMID 17476305]; KAT2B (BioGRID/HPRD) [PMID 9223281, 9296499, 9445475]; KCNJ14 (BIND) [PMID 16137620]; KCTD3 (BioGRID) [PMID 16051665]; KLF15 (IntAct/BioGRID) [PMID 35140242]; KLK3 (BIND) [PMID 16137620]; LENG1 (BIND) [PMID 16137620]; LENG8 (BIND) [PMID 16137620]; LENG9 (BIND) [PMID 16137620]; LIG1 (BIND) [PMID 16137620]; LMNB2 (BIND) [PMID 16137620]; MAPK1 (HPRD) [PMID 10660621]; MED1 (HPRD) [PMID 12189208]; MED24 (HPRD) [PMID 12189208]; MYADM (BIND) [PMID 16137620]; NBEAL2 (IntAct) [PMID 29187380]; NCOA2 (IntAct/BioGRID) [PMID 9751728, 9774463, 11971985, 18267973]; NCOA3 (IntAct/BioGRID) [PMID 17476305, 18267973]; NCOA6 (IntAct/BioGRID/HPRD) [PMID 10567404, 12189208, 12482968, 21292004]; NCOR1 (BioGRID) [PMID 12569182]; NDUFA3 (BIND) [PMID 16137620]; NFKB1 (BIND/BioGRID/HPRD) [PMID 9556555, 10847592]; NFKBIA (IntAct) [PMID 9556555]; NKX2-1 (BioGRID/HPRD) [PMID 11076796, 11713256, 15449938].
NCOA1 interacts with NPM1 (BioGRID) [PMID 9121466, 9192892, 10082574, 10454579, 10760302, 17363140 and 3 more]; NR1H2 (BIND/BioGRID) [PMID 15604093]; NR1H3 (BIND/IntAct/BioGRID) [PMID 15604093, 20682316, 25962847]; NR1H4 (IntAct/DIP/BioGRID/HPRD) [PMID 11136553, 14684751, 14698205, 18391212, 20338915]; NR1I2 (BIND/IntAct/BioGRID/HPRD) [PMID 12072427, 12909012, 15331348, 15604093, 16455805, 17429319 and 4 more]; NR1I3 (BIND/IntAct/BioGRID) [PMID 15572376, 15604093, 15610735, 26186194, 28514442, 33961781]; NR2F1 (HPRD) [PMID 10652338]; NR2F6 (BIND/BioGRID/HPRD) [PMID 10713182, 16137620]; NR3C1 (IntAct/BioGRID) [PMID 9590696, 10659697, 10731636, 11266503, 12118039, 16423881 and 4 more]; NR3C2 (BIND/BioGRID) [PMID 10935545, 15604093]; NR4A1 (BioGRID/HPRD) [PMID 12082103, 16002533]; NR4A2 (BioGRID) [PMID 21757690]; NR5A1 (BioGRID/HPRD) [PMID 9328345]; NR5A2 (BIND/IntAct/DIP/BioGRID) [PMID 15604093, 22504882, 23975195]; NR6A1 (BioGRID) [PMID 23975195]; OAZ1 (BIND) [PMID 16137620]; P2RX3 (BIND) [PMID 14982928]; PAGR1 (IntAct/BioGRID) [PMID 19039327]; PGR (IntAct/BioGRID/HPRD) [PMID 10722692, 12529333, 16282588, 16728408, 19706513, 21273440 and 1 more]; PIN1 (BIND) [PMID 16137620]; PLA2G10 (IntAct/BioGRID) [PMID 28514442, 33961781]; PML (BioGRID) [PMID 9121466, 9192892, 10082574, 10454579, 10760302, 17363140 and 3 more]; PNKP (BIND) [PMID 16137620]; PPARA (BIND/IntAct/BioGRID/HPRD) [PMID 9407140, 9626662, 10731636, 11698662, 12163133, 12189208 and 2 more]; PPARD (BIND/IntAct/BioGRID) [PMID 15001550, 15604093, 15888456, 16930961, 21775429].
NCOA1 interacts with PPARG (BIND/BioGRID/HPRD) [PMID 9041124, 9121466, 9744270, 10339548, 10347167, 10731636 and 22 more]; PPARGC1A (BioGRID/HPRD) [PMID 10558993, 12189208]; PRMT1 (BioGRID/HPRD) [PMID 11050077]; PRMT2 (BIND/HPRD) [PMID 12039952]; PSMB9 (IntAct/HPRD) [PMID 16957778]; PSMC4 (BIND) [PMID 16137620]; PTPRC (BIND) [PMID 16001081]; QPCTL (BIND) [PMID 16137620]; RABGGTB (IntAct/BioGRID) [PMID 26186194, 28514442, 33961781]; RAP2A (BioGRID) [PMID 33961781]; RARA (BIND/IntAct/DIP/BioGRID/HPRD) [PMID 9121466, 9192892, 10082574, 10454579, 10760302, 12138096 and 10 more]; RARB (BIND/BioGRID/HPRD) [PMID 8754792, 15604093, 17363140]; RARG (BIND/BioGRID/HPRD) [PMID 12665583, 15604093, 17363140]; RBBP6 (BioGRID) [PMID 16051665, 20184719]; RORA (BIND/IntAct/BioGRID) [PMID 15604093, 20203100, 23975195]; RORB (BIND/BioGRID/HPRD) [PMID 7501014, 11130180, 11689423, 15604093, 23975195]; RORC (BIND/IntAct) [PMID 15604093, 20203100]; RPS9 (BIND) [PMID 16137620]; RXRA (BIND/IntAct/DIP/BioGRID/HPRD) [PMID 7481822, 9121466, 9171239, 10082574, 10454579, 10517671 and 17 more]; RXRB (BIND/BioGRID/HPRD) [PMID 7481822, 15604093]; SARS2 (BIND) [PMID 16137620]; SF1 (BioGRID) [PMID 16002533]; SIGLEC12 (BIND) [PMID 16137620]; SLC6A15 (BioGRID) [PMID 35271311]; SLX1A (IntAct/BioGRID) [PMID 28514442, 33961781].
NCOA1 interacts with SLX1B (IntAct/BioGRID) [PMID 28514442, 33961781]; SMAD3 (BioGRID) [PMID 16423881]; SMARCC1 (BioGRID) [PMID 15923603]; SMARCE1 (BioGRID/HPRD) [PMID 12145209, 16538531, 17363140]; SMG7 (BioGRID) [PMID 29395067]; SNRPA (BIND) [PMID 16137620]; SNRPC (BioGRID) [PMID 33961781]; SNRPD2 (BIND) [PMID 16137620]; SNW1 (IntAct/BioGRID/HPRD) [PMID 11514567, 14985122]; SOX7 (IntAct) [PMID 35016035]; SP7 (IntAct/BioGRID) [PMID 35140242]; SPTBN4 (BIND) [PMID 16137620]; SPX (BioGRID) [PMID 33961781]; SRF (BioGRID) [PMID 9786846]; STAT3 (BioGRID/HPRD) [PMID 11773079, 15313931, 15530426, 16414977, 17471507]; STAT5A (BioGRID) [PMID 12954634]; STAT6 (BioGRID/HPRD) [PMID 11574547, 12138096, 14757047, 14993689, 15695802, 18267973 and 1 more]; SUMO1 (HPRD) [PMID 12529333]; SYTL2 (BioGRID) [PMID 16051665]; TBC1D17 (BIND) [PMID 16137620]; TBP (BioGRID) [PMID 8754792]; TBXA2R (BIND) [PMID 16137620]; TDG (IntAct) [PMID 16282588]; TEAD1 (BioGRID) [PMID 10934189]; TEAD2 (BioGRID/HPRD) [PMID 10934189].
NCOA1 interacts with TFPT (BIND) [PMID 16137620]; TGFB1 (BIND) [PMID 16137620]; TGS1 (HPRD) [PMID 12189208]; THRA (BIND/BioGRID/HPRD) [PMID 9804773, 9849963, 10379889, 11117530, 11435616, 15140878 and 1 more]; THRB (BIND/IntAct/BioGRID/HPRD) [PMID 9121466, 9171239, 9346901, 9605924, 9751500, 10454579 and 3 more]; TIPARP (BioGRID) [PMID 35439318]; TLE3 (BioGRID) [PMID 37689310]; TNIK (IntAct) [PMID 31413325]; TNIP2 (BioGRID) [PMID 27609421]; TP53 (BioGRID) [PMID 10551785]; TRIL (BIND) [PMID 15604093]; TRIM21 (IntAct/BioGRID) [PMID 11971985]; TRIM24 (BioGRID) [PMID 9774463]; TRIM27 (IntAct/BioGRID) [PMID 32296183]; TRIP11 (BioGRID) [PMID 16051665]; TRIP4 (BioGRID/HPRD) [PMID 10454579]; TRPC4AP (IntAct/BioGRID) [PMID 28514442, 33961781]; TSEN34 (BIND) [PMID 16137620]; TTYH1 (BIND) [PMID 16137620]; UBE2L3 (BioGRID) [PMID 15367689]; UBR5 (BioGRID) [PMID 16051665]; VCP (BioGRID) [PMID 16051665]; VDR (BIND/IntAct/DIP/BioGRID/HPRD) [PMID 9121466, 9878542, 10224118, 11075811, 11124027, 11149488 and 8 more]; VIRMA (BioGRID) [PMID 29507755]; VWC2L (BioGRID) [PMID 33961781].
NCOA1 interacts with WDHD1 (BioGRID) [PMID 16051665]; XAB2 (BIND) [PMID 16137620]; YWHAH (HPRD) [PMID 11266503]; YWHAQ (BioGRID) [PMID 11266503]; ZDHHC18 (BioGRID) [PMID 30658672]; ZDHHC23 (BioGRID) [PMID 30658672]; ZNF302 (BIND) [PMID 16137620]; ZNF610 (BIND) [PMID 16137620]; ZNF613 (BIND) [PMID 16137620]; ZNF880 (BIND) [PMID 16137620].
NCOA1 is in a complex with CCNC (CORUM) [PMID 11867769]; CDK8 (CORUM) [PMID 11867769]; CREBBP (CORUM) [PMID 11971985]; EP300 (CORUM) [PMID 8876171, 11867769]; ESR1 (CORUM) [PMID 8876171, 11867769]; ESR2 (CORUM) [PMID 11867769]; MED1 (CORUM) [PMID 11867769]; MED10 (CORUM) [PMID 11867769]; MED12 (CORUM) [PMID 11867769]; MED13 (CORUM) [PMID 11867769]; MED14 (CORUM) [PMID 11867769]; MED16 (CORUM) [PMID 11867769]; MED17 (CORUM) [PMID 11867769]; MED20 (CORUM) [PMID 11867769]; MED21 (CORUM) [PMID 11867769]; MED23 (CORUM) [PMID 11867769]; MED24 (CORUM) [PMID 11867769]; MED6 (CORUM) [PMID 11867769]; MED7 (CORUM) [PMID 11867769]; NCOA2 (CORUM) [PMID 11971985]; NFKB1 (CORUM) [PMID 9556555]; NR1I2 (IntAct) [PMID 12909012, 14681455]; NR3C2 (CORUM) [PMID 17105732]; PPARG (IntAct) [PMID 9744270, 14681455, 16373399]; PPP3CA (CORUM) [PMID 17105732].
NCOA1 is in a complex with RARA (IntAct) [PMID 14681455, 20543827, 22642567]; RELA (CORUM) [PMID 9556555]; RO60 (CORUM) [PMID 11971985]; RXRA (IntAct) [PMID 9430642, 14681455, 19917671, 20682316, 21049972]; SRA1 (CORUM) [PMID 10199399]; UBE2I (CORUM) [PMID 17105732].